NCI-H322T
Homo sapiens, Harmonizome dataset Klijn et al., Nat. Biotechnol., 2015 Cell Line Gene Mutation Profiles

cell line derived from lung (Klijn et al., Nat. Biotechnol., 2015)

Set type: cell line
Association: gene-cell line associations by mutation of gene in cell line
Measurement: single nucleotide polymorphism by microarray

Genes (248):
DKK3, SLU7, INCENP, MAPK15, PNPLA8, ZNF774, PCDHAC1, TRAF4, KDM2B, GJA3, DNAJB2, OGT, FLCN, BMI1, GDE1, MSH5, BCORL1, DCBLD2, OSMR, GOLGA2, MGA, RUNX3, CDH22, RNF40, MDN1,
IKZF4, CCNB1, THAP11, DYRK2, GPR158, EMP1, WSB1, PCNT, STAT1, ZNRF1, BRCA1, RFXAP, ZNF609, ARID1B, B3GNT5, ACTR5, SLC39A9, TTC7A, SH3PXD2B, MED12, ALPG, POLR1A, HDAC2, SLC12A7, ZFYVE26,
E2F7, CBX4, PEAK1, MRPS30, CASP7, MYO19, TTLL5, BRCA2, REST, SYT16, MT1A, KLC1, GAS2L1, IL4R, ALG2, PDGFA, MICAL3, RNF103-CHMP3, SENP1, SPTSSA, IRS1, CDH7, MAP2, S1PR2, ARID1A,
APBA2, ZSWIM3, SEC24A, SLC35E4, ZNF341, PDE4D, RRP15, COBLL1, DGKQ, SLK, UBAP1L, PGM3, TRA2A, MINAR1, ZSCAN22, TACC2, NFXL1, MECOM, TUBGCP2, CAB39, TOP3A, TCF7L2, MAPK7, ACAP3, CCP110,
ARHGAP22, C6orf52, PRDM8, HNRNPM, SPINDOC, CAMSAP2, SRSF2, HDAC1, ZNF365, GALNT13, CHMP3, SERPINI1, TMEM59, ZNF717, PLPP4, HMGN4, INF2, POLQ, ALMS1, MAP3K5, PPFIBP2, RNFT2, ZNF136, RANBP2, MSRA,
ADAM23, PRDM11, NFAT5, PYGL, LIMCH1, NF1, NCKAP1, LRP5, TMEM102, NCR3LG1, KEAP1, NCBP3, SENP2, MAP7D3, VPS52, RIMS2, LRRFIP2, CLUH, ROM1, ATXN7L1, NFATC3, SPG11, PHTF1, HDHD2, TINF2,
ESCO1, DMXL2, UBAP1, GSDMD, ZNF581, DCLRE1A, ARMCX4, MAP3K11, DOCK3, PER2, TNFAIP2, ZFP91, AGPAT1, ARHGAP4, OPTN, FNBP4, CAD, SAR1B, ARAP1, WDR19, NOL7, PLPP3, ERRFI1, KCTD3, CNTNAP4,
IRF2, ARMC9, EXOC6B, FAT1, CDCA7, ANKRD26, CCDC34, BMP6, COMMD3-BMI1, SPAG1, NR6A1, NOTCH2, TOMM22, MVK, ASNSD1, VPS13B, PPL, MAPKAPK3, STAM, USP38, TAF5, CREBBP, NBEAL1, RNF19B, MAP4K4,
GFM1, FBXL5, BCL7C, SYNM, USF3, UQCRC1, ILRUN, OGFRL1, ZNF419, ELOA, GJC1, C10orf55, GNPNAT1, PIGW, AREL1, ETV3, EFR3A, NCOA5, VARS1, SHCBP1, UTRN, PCDHGB3, CYP26A1, TLN1, ITPR1,
FERMT2, CPNE7, TECPR1, TMPRSS4, ZNF382, HSPA14, PHKA2, TAX1BP1, WHR1, FCHSD2, ROBO3, RFC2, KDM6A, PCSK6, SPG7, FOXE1, RGS12, SPEN, OTUD6B, TTC7B, KIF13A, TRDMT1, DHX29
